hsa-miR-3688-5p
Homo sapiens, Harmonizome dataset TargetScan Predicted Conserved microRNA Targets

Link: http://www.targetscan.org/cgi-bin/targetscan/vert_70/targetscan.cgi?mirg=hsa-miR-3688-5p
Set type: microRNA
Association: target gene-microRNA associations predicted using conserved miRNA seed sequences
Measurement: association by computational motif search

Genes (274):
PAN3 ACTR3B RAI2 GAN CLDN1 ANGPTL1 CNTLN AKAP13 ERAP1 PPP1R11 RBM12 BTBD7 BHLHE41 UNC119B NFIB ARHGAP42 CTNNB1 ZFX MYT1L KLHDC10 SYAP1 MYLK SERTM1 CNOT2 ACSL1
CCDC71L HYOU1 USH1G TFAP2B ZC4H2 FSTL3 TLK2 PHF24 WDR44 UBN2 PPM1B EXOC5 DUSP8 YWHAH SEMA6D YAP1 DUSP7 MRE11 PHTF2 PAPPA AKIRIN1 RAB11A WASF2 CCBE1 DYRK1A
ILK ISL1 STXBP4 DACT1 PELI2 PTPRF NRARP TFCP2 ZNF436 SMARCAD1 PAQR9 NRXN1 CCNJL PGAP4 ZC3H6 CNOT12 PIGR GLIPR1 UBIAD1 AWAT1 JMJD7 BCL2L11 ZFHX4 MEGF10 MYF5
EBF3 PALLD PLCB4 SLC35A4 CIC PLPP6 PTEN CELF1 CD274 UACA PRKCI ANKRD52 ARID5B KDM5B FGF7 ZNF202 SEC61A2 DPYSL3 OSBP2 RIPOR1 IRF1 TMCO1 PDE5A RREB1 IL17RD
PLAT TMA7 TMED7 SLC71A1 LTBP2 COBL IKZF2 ZPLD1 RCHY1 PDXDC1 HDX PAX6 FBXW7 USP25 GNAI2 NKTR DRP2 LPCAT2 PLS1 FOXO1 SEL1L3 PCDH19 FAM199X CTTN APPBP2
HIVEP2 UBE2B AFF1 SLC16A2 GALNT1 CUX2 IRX2 PPP1R12C GALK2 SLC30A6 PEG3 EIF1AX ARHGAP26 GPC6 HNRNPA3 ZCCHC4 MN1 SOX6 CALN1 PCGF2 CHTOP ADARB1 PAFAH2 USP9X RBMS1
HOMEZ FAM76B WHRN PPP1R3F SCN1A MYCBP POU2F1 RNF125 ZFP1 CORO1C TMEM123 TRPM3 PCBP2 MID1IP1 DERL1 APBB2 NRAS BBX TPM3 CRISPLD1 QTMAN PPARGC1B MAP4K5 KCNK3 DGKA
PDE4D MRPS25 NFYC EEA1 KDM7A SESN2 GALNT7 ZBTB5 COL4A4 MCFD2 ABTB3 BACH2 DGKZ METTL8 TXLNA WDR82 ATP7B SLC2A4 MARCHF6 UBE3B ZC3H12C CREBRF ST6GALNAC4 BCL11A CNTFR
PTCH1 ZMIZ2 ZDHHC18 ENO2 CUX1 PLEKHM3 NFAT5 FGF11 SPTBN1 THTPA NR2C2 PTPN14 GABBR2 SSR3 NFASC FOXN3 TRAF6 YES1 SETD7 ZNF236 PTGFRN PPP3CA RTF1 PGM2L1 RAB5B
SERBP1 RORA POLR2F PPP1R9A ZBTB43 TANC2 PIK3R3 FRS2 ACVR1C GREM1 CDC50A HLF TRARG1 SCAI PCLO CILK1 PGAP1 SLC8A2 ST8SIA3 TRPS1 CTDSPL MBNL3 FBXO45 TSHZ2 RAB2B
SH2D4B ATP13A3 MAPK1 EXD2 STX1B TRIQK CNNM3 ZNF507 PTGR3 PDPK1 KCMF1 ELAVL1 MKLN1 PPP1R16B CCDC50 DLG2 GIGYF1 PEG10 SNTB2 TTBK1 POMT2 AMOT MIMS1 SPRY4
